Phenotype: Reduced circulating pyrimidine 5-prime-nucleotidase activity
Species: Homo sapiens
Database: Human Phenotype Ontology gene annotations
Description: The activity of concentration of pyrimidine 5-prime-nucleotidase (EC 3.1.3.5) in the blood circulation is below the lower limit of normal.
Identifier: HP:6000240
Parent terms: is a Abnormal circulating enzyme concentration or activity

Genes with this phenotype in their diseases (1):
- NT5C3A (5'-nucleotidase, cytosolic IIIA): hemolytic anemia due to pyrimidine 5' nucleotidase deficiency (OMIM:266120, 14/14)
